Organism: Homo sapiens
Source: Harmonizome dataset DepMap CRISPR Gene Dependency
Set type: cell line
Association: gene-cell line associations by sensitivity of cell line to gene knockdown
Measurement: relative cell proliferation

Genes (954):
MBP, COL6A1, PRSS48, NUDT14, JAG2, ERAS, BMPR1B, KRTAP12-2, LIPC, DEFB126, SH3BP2, FBXW2, APOC3, CRIP2, ZBTB7C, REEP6, CARD19, SERPINA11, PPP3CA, MFSD8, SNCG, RAMP2, PHF20L1, CTIF, POFUT2,
SLC39A8, STPG2, FAM135B, DAGLA, FAM170A, TMEM121, TMOD1, SLC14A1, CRIP1, RAB17, FXYD3, PPP4R4, MLLT3, CSNK1A1L, SLC5A6, ACSL1, KLHL2, PACS2, SCN4B, ZSWIM6, PDE7A, MYO5B, NFIA, SLC9A6, TMEM214,
DENND3, DPY19L1, RPS6KA5, MIER3, MAF, SLC6A7, CALML5, SEPTIN8, TRIM29, CLBA1, KRTAP10-3, ACE, KRTAP10-8, ZNF112, CHID1, UCP1, H1-10, FGD5, ASPG, DSE, STAR, AIFM2, PDE3B, TRPM2, TMEM238,
CYP46A1, DYM, GDPD1, SH3PXD2A, KAT6B, SRSF12, TMEM86A, DISP3, DACH1, RNLS, LYST, SERPINA9, CASS4, HECW2, KIFC2, TMEM270, GRINA, MANSC1, SERPINA4, FBXO36, JAKMIP3, APBA3, BCKDHA, WNT11, RP9,
CLEC2A, GALNT10, TSPAN1, C15orf62, FOXN4, GOLIM4, ADCY10, FGL1, TNFAIP8, SHB, TMEM80, BDKRB2, SLC36A2, MEF2C, ACTMAP, EMILIN2, OR6N1, FTCD, KIF26A, IRF2, AK7, PLIN2, FAT2, TRMT1L, CPB2,
APOA1, ZSCAN18, GPR151, PIM2, RABEPK, SCN4A, CDKL2, HTR1D, CDCA4, KLHDC8B, ADSS1, TLE3, PRRG1, CMKLR1, COL6A2, NAPRT, FBLN5, ZFYVE28, SUN2, FEM1C, TMPRSS7, ATOSB, CCR5, RAC2, SLA,
ZNF296, SUMO3, TMCO4, SHC4, NHSL3, SLC30A2, GPIHBP1, ZKSCAN8, TCL1A, AP5B1, SIPA1, DDC, SUB1, HTRA1, WDR17, TDRD9, CHRNA1, APOA5, ZNF142, EEF1D, ACBD4, NPSR1, SLC17A4, TAOK2, GSDMD,
POU2AF1, WDR45, PTGR3, OPALIN, HS3ST6, CSPG4, PLXNB1, CRYZL1, KRTAP10-11, BANF2, GRHL3, ARK2C, PNLDC1, IRS1, SEPTIN4, TKTL2, HINT3, B3GALNT2, TMEM276, GALNT7, ING5, ADARB1, IQCF2, MAPK15, ANKRD62,
XPNPEP2, P2RY13, NSD2, PTPRU, FIGNL1, GLI4, RANBP6, ZNF696, GLDC, NIT1, ERF, DYRK1B, SRM, TIGD5, BICRA, PSCA, CNDP1, ERN1, TXLNA, PLEKHM2, PITPNM2, ASIC5, IL2RA, GLRA1, SMAD7,
DAPL1, ZNF48, SGCA, MAPKAPK5, TC2N, RCAN3, SLC25A22, CCDC125, FOLH1, MOSMO, MROH1, DDX39A, TGFB1, PSTPIP1, CEACAM16, CPS1, SERPINA6, TMEM132A, KRTCAP3, NFKBIA, TERF2IP, HPD, LAMB3, CRMP1, UPK2,
DSCAML1, DLL1, HLA-A, INSL6, FREM3, TECPR2, TRIM60, SELENON, DNER, CCND2, COQ10A, SEL1L, ING2, PSIP1, GRXCR2, CYP27A1, CLUL1, DHX58, TPP1, IDH1, TSNARE1, SYNJ2, C11orf52, CCN4, DRC3,
CRABP1, DMRTA1, SPATC1, ZNF436, ATF7IP, FBXW10B, OR51A7, BACE1, RHBDD2, THBS1, COQ10B, DCDC2B, FGF13, C18orf63, RTKN2, SLC38A5, RAVER1, TRAF3, MATK, CBY2, GFUS, USP38, EML1, IRF4, OR4D1,
MTMR4, KCNJ11, ST3GAL1, FYCO1, ZP4, KBTBD7, ETV3L, TMPRSS3, PITPNA, AVL9, PCGF1, GALNT5, SDR42E1, TANK, GPR68, GAPVD1, KBTBD12, OR2Z1, MYSM1, MFSD2A, PPIF, PRDM1, KIAA1328, ESRP2, SAP30,
HCAR1, APOC2, ZNF623, TXNDC15, EMILIN3, CAPN5, EEF2K, RNF103, CAPSL, LSS, GPATCH3, PRDX6, CCDC17, ODC1, FBH1, FBXL6, SOWAHA, RHBDD3, HS6ST3, TRIM55, C16orf96, ZNF385A, SRSF4, TRIP12, SYNE3,
CDH7, DUSP22, CYB561, FCN2, COPS7B, AAAS, TCF3, PZP, CADPS2, BLMH, LRRC24, UCP3, RIPK4, PAQR8, RLN3, SLC4A4, REX1BD, GPR150, MAPK6, C19orf38, TAGLN, OR5H2, SIVA1, ZNF322, RBM20,
HRH2, SMIM10, SPAM1, SH3D19, ZBTB42, MSANTD2, DEFB132, SACK1A, LDLRAP1, FIGN, IER5, FZD9, RUNX2, SLC33A2, SERPINE1, MAP7D1, ABCG4, ZNF281, HNRNPUL2, NACAD, JMJD7, GRIA1, ACSF2, FBXO31, FOXH1,
TRPM6, BARX1, SMAD4, ELAPOR2, ETV3, HPS6, PDLIM3, CACNA1A, PPL, OR10H4, CAPN14, CPNE1, ERLIN2, GIPR, RAB25, ZNF800, CST2, AQP2, CD37, TEX2, RHPN1, RALGAPB, HSPA12A, NFKB1, ARC,
ZFYVE9, TTC21B, DNAH10, CYP4F11, SPPL2C, BAZ2A, PLCB3, NAALADL2, KCTD16, SLC1A6, SDCBP2, ITM2B, CTBP1, WFDC8, CLPSL2, GSDMC, TMEM161B, NUDT6, RAB3D, NTAQ1, KCNK3, FLNC, TRIM49D1, SPMIP7, GP2,
TRAFD1, SYT13, ADGRB2, OR7D4, ANGPT2, ZDHHC9, SERPINA3, ZFP69B, PPM1K, MYBPC3, CITED2, RIGI, MYMK, TPH2, SERTAD4, FCRL6, RBBP7, KCNIP3, CCM2, SMARCD2, PAXX, IGFL4, GGT6, MYL7, DEFB136,
SNPH, RCAN1, FAM167A, SLC6A9, SHARPIN, CLCA2, SGPP2, TP53I13, PGLYRP4, TSC22D4, AFF1, MCU, PIP4K2C, FAM13C, XTBD1, DBNL, FAM193A, DNAJB13, LIPT1, ZSCAN22, KRTAP19-1, AWAT2, FAM169A, WHRN, BHMT,
SLX9, GJA4, ZC3H4, PPP1R13B, HSD17B7, IKBKB, CFAP161, FAT1, VSTM2A, PSME2, SHMT1, TMUB2, RNF167, CARMIL1, TAPBPL, GNB3, KLHL25, CAMP, ITPK1, SLC25A29, PYGO2, ARMH1, TEX15, CSKMT, CDSN,
SPIRE1, CGGBP1, MTHFR, OR4D9, LRRC15, ARHGEF17, OR1A2, LRRC14, ATRAID, PAPPA, SLC25A15, OSMR, UCN3, TNNC2, KCNK15, TTC29, GRB10, TOR1B, CD248, STRADA, ZNF280C, DMRT2, KIF3C, CFAP92, CHRNG,
CRYGA, ZNF133, PARP10, RETN, CREBZF, IFI44, ITGB1BP2, PPM1E, GPT, ZBED4, ZNF491, SLC30A1, COA4, NINJ1, KRTAP13-2, DIAPH1, RNASE11, AUH, GALR3, LARGE2, ZNF396, TM7SF2, FERMT3, ZBTB33, ADCK5,
MLXIPL, SLC25A34, LRRC34, ECM2, SDC3, C11orf86, AIG1, ACOX2, STARD3, CYP4Z1, MED23, LEAP2, RBM23, SLC11A1, CPEB1, MPZL1, DRG1, MICALL1, RCE1, EEPD1, C5orf47, TSPAN13, NUP188, TCHHL1, BHLHE41,
CABP4, IL4, MOGAT2, PLAC9, PODXL2, WDR13, CCR9, FURIN, CREBBP, IFI27L1, NGLY1, ZNF337, DERL3, LZTR1, POSTN, RNFT1, CDKN2A, OR6C70, OR8A1, TTC36, ST8SIA2, CEP89, GSTA4, PLA2G3, ATF5,
CYLD, MAF1, IGFBP1, F2R, VPS37B, FGF20, DRAXIN, FAM24A, SPATA3, SLC25A1, C11orf91, SLC16A13, PLA2G7, GPAA1, KBTBD2, RUNDC3A, HDAC6, KCNMB4, TRPM4, NPC1L1, TBC1D10C, VAPA, L2HGDH, S100A8, KISS1R,
FAM111B, SMIM18, MFHAS1, CYRIB, TCIRG1, TMIGD2, CCDC158, POU2F3, CEBPG, CCBE1, AXIN2, EPC1, DGLUCY, TBX10, CGN, CPD, TEX14, SHROOM4, YPEL3, ALDH3A1, DNAJC15, MSS51, GCNT3, FAH, MT1F,
OCLN, REPIN1, FADS3, POMK, GTF2H5, LAPTM4A, ATP1B3, PRIMPOL, FGF3, PDGFRB, H1-4, OR4E2, CCN6, AIF1, TBC1D25, IGFBP5, SLC23A3, CLIC4, EDNRA, ZSCAN2, CHI3L1, KLF7, KRTAP12-1, LCA5, LGALSL,
TRIM23, ASB13, ANKRD40, FAM3D, AZIN2, C1QTNF12, RSPH3, HMG20A, HERPUD2, KRTAP10-1, B4GALT6, LOXHD1, NECTIN3, MMP8, DIP2B, RP1, TLCD5, SPG7, ABHD16B, NT5C3A, EFHD1, CD96, CBFB, BOD1, SP6,
OR1K1, CLDN2, ZNF24, ANKDD1A, DPEP2, CIDEB, CCDC9B, HOOK2, DHRS1, CCDC39, MRTFB, BOLA3, CILP2, NPY2R, FCRL5, ABCB10, PHC1, DEDD, CCDC32, TENM4, KALRN, BCL2L14, CCR3, RCOR2, IL31RA,
CEMIP, ABCC3, MAP3K8, MTMR2, COL8A2, RPS6KB1, SH3GL1, SLC29A2, PLEC, HNRNPAB, OTUD5, ZMYND8, PCBP3, SHC2, RANGRF, GREB1, PID1, MC3R, SMG8, MXD1, FBXO48, CST4, ZBTB4, NME3, APPL2,
BMF, CCDC61, PYROXD2, HJV, WDPCP, CFAP126, SECISBP2, ASB2, SP100, NLGN3, NEMP2, MTNR1B, IGFBP2, TIGD4, SPMIP4, PIWIL3, FDCSP, SIK3, ZNF821, DCAKD, STPG3, P2RY10, LPIN3, MKNK2, MACROH2A1,
PCSK2, GPR52, IKZF1, LANCL1, EPN3, CUTA, CSTA, SLIT2, BCAS3, INPP4B, SYNCRIP, ANKRD45, ZHX1, RBM15, TMEM225, SYNGAP1, B9D2, LAMC2, NEK6, STX1A, CIMIP1, DDAH2, BOLL, DDI2, RYR3,
STEEP1, SLC25A5, FKBP1A, MAN2B1, MACROD1, OLIG2, ST8SIA4, ARID1A, HIVEP3, FAM13A, RD3, CDC25A, SLC71A1, PHLPP2, RUSC1, LAMB1, TAS2R14, MEMO1, SORBS3, MARCHF4, FHIT, DPYSL5, ACSS1, ZNF648, KLHL18,
TOR3A, CYP4F3, BICD2, SIRT5, WNT7A, CLIP1, TMEM31, NHERF4, CHCHD10, RNFT2, ASCL4, POLE4, FRY, UHRF2, GCM2, SERINC2, VASP, MYO16, PLAC8L1, BSCL2, PLA2G4D, RASSF5, NAGK, ASB18, SETD9,
DEDD2, PARM1, SNX32, YPEL2, GCNT1, CYTIP, AP1B1, C1QTNF9B, RNF212B, CFDP1, ADAMTSL3, HSD3B7, NEDD4L, GLB1L3, TRAF2, PLPP7, ATCAY, LY6K, TXLNG, SLC25A39, ARHGAP21, CST1, MAT1A, CATSPERQ, KIF13B,
IL10RA, NIBAN1, PCDHA8, SLC25A43, ZNF394, OAZ1, C16orf90, KCNJ6, MANF, SCN10A, GASK1B, MGAT4D, DEFB135, MEN1, HFM1, OR6C2, RGSL1, TMTC3, OR4K15, PTCRA, MAP3K6, PCYOX1L, RIN1, SESTD1, C1QL1,
PIAS1, SMCR8, LTK, NMNAT1, OR7G2, FRMD1, KRTAP10-9, CARD16, SCGB1D1, NFIL3, SIRT1, FBLIM1, GPR19, SLC26A9, SMIM14, ITPKB, PGBD1, CFTR, SPINK9, PRCP, ACD, CTSL, TRIM61, CIAO2A, ITGB2,
PVR, SNX18, HEPACAM2, DNAJC5B

Set: OCIMY5
cell line derived from haematopoietic and lymphoid tissue (Cancer Cell Line Encyclopedia)
Link: https://depmap.org/portal/cell_line/ACH-000854
